# regulation of natural killer cell activation

Organism: Bos taurus
Source: Gene Ontology annotations
Aspect: biological process
Evidence codes: IEA electronic annotation; ISS sequence or structural similarity

Any process that modulates the frequency, rate or extent of natural killer cell activation.

Genes annotated directly (2):
- DCAF15 (DDB1 and CUL4 associated factor 15): involved in, ISS; IEA
- LEP (leptin): involved in, IEA; ISS

Further genes annotated to more specific terms (6):
- CLNK (cytokine dependent hematopoietic cell linker)
- TYROBP (transmembrane immune signaling adaptor TYROBP)
- IL12B (interleukin 12B)
- RASGRP1 (RAS guanyl releasing protein 1)
- ZBTB1 (zinc finger and BTB domain containing 1)
- IL23A (interleukin 23 subunit alpha)

Identifier: GO:0032814
Synonyms: regulation of NK cell activation
Parent terms: is a regulation of lymphocyte activation
Regulates: regulates natural killer cell activation
Child terms with annotated genes: negative regulation of natural killer cell activation (1); positive regulation of natural killer cell activation (5); regulation of natural killer cell proliferation (3); regulation of natural killer cell differentiation (2)
